# HMBOX1-IT1

Organism: Homo sapiens
Source: Enrichr library lncHUB lncRNA Co-Expression
Set type: genes whose expression correlates most with the named gene across public RNA-seq samples
Resource: https://amp.pharm.mssm.edu/lnchub/

Genes (100):
SLC60A2, ZNF81, SPDYE2, NKTR, NPIPB5, POU5F2, ARID1B, TAS2R13, ATXN3, RBM26, ZNF460, KMT2E, LCOR, RC3H1, SPDYE6, VPS13C, PHC3, ZNF852, ARID2, SMG1, ATXN7, PBOV1, HELB, ZBED6, KMT2A,
PIAS1, SPATA31G1, ARL17A, TAS2R31, ANKHD1, GPR52, ZNF124, BIRC6, TAS2R3, HELZ, TAS2R30, TYW5, C11orf65, SPDYE1, ANKRD36B, ASB14, NCOR1, ANKRD12, POU2F1, INO80D, SREK1, ANKRD36C, AGO3, ATAD2B, UBN2,
ZNF808, ANKRD36, TAS2R4, SPDYE2B, ABHD18, PHIP, RBM25, VPS13B, SPDYE9, CCDC200, HMBOX1, SUMO4, ZNF782, TET2, ATXN2, BTBD18, ANKAR, CD160, SPDYE21, GCNT7, TMPPE, SPDYE16, BAZ2B, TAS2R19, ATRX,
KCNRG, ARL17B, TSSK4, RBM15, KMT2C, DCLRE1C, REL, RPA4, BDP1, USF3, SPDYE5, GDAP2, TNRC6B, SHPRH, MYSM1, NUTM2G, OR1L6, EBLN2, PRRC2C, CDR1, ALMS1, OCLM, ANKRD61, LRRC37A, PRSS48
